BACH1
Homo sapiens, miEAA, TransmiR Transcription factors precursor

microRNAs (112):
hsa-mir-29c hsa-mir-4710 hsa-mir-10526 hsa-mir-7111 hsa-mir-4722 hsa-mir-548b hsa-mir-3180-3 hsa-mir-4738 hsa-mir-6511a-1 hsa-mir-100 hsa-mir-372 hsa-mir-3654 hsa-mir-3115 hsa-mir-1302-5 hsa-mir-3912 hsa-mir-4644 hsa-mir-6862-2 hsa-mir-373 hsa-mir-4511 hsa-mir-636 hsa-mir-141 hsa-mir-941-1 hsa-mir-4467 hsa-mir-139 hsa-mir-3180-5
hsa-mir-3667 hsa-mir-4322 hsa-mir-6831 hsa-mir-1303 hsa-mir-3164 hsa-mir-6771 hsa-mir-6133 hsa-mir-550a-1 hsa-mir-4478 hsa-mir-3657 hsa-mir-29b-2 hsa-mir-941-2 hsa-mir-10a hsa-mir-941-3 hsa-mir-4435-1 hsa-mir-4317 hsa-mir-629 hsa-mir-576 hsa-mir-6770-1 hsa-mir-612 hsa-mir-32 hsa-mir-3180-2 hsa-mir-3648-2 hsa-mir-922 hsa-mir-3675
hsa-mir-371a hsa-mir-4485 hsa-mir-6893 hsa-mir-6817 hsa-mir-7978 hsa-mir-22 hsa-mir-325 hsa-mir-6511b-1 hsa-mir-6515 hsa-mir-663a hsa-mir-10396a hsa-mir-619 hsa-mir-3188 hsa-mir-6779 hsa-mir-1278 hsa-mir-6823 hsa-mir-153-1 hsa-mir-6797 hsa-mir-941-5 hsa-mir-1181 hsa-mir-600 hsa-mir-130b hsa-let-7a-2 hsa-mir-6770-3 hsa-mir-4801
hsa-mir-5700 hsa-mir-1224 hsa-mir-5690 hsa-mir-4727 hsa-mir-5004 hsa-mir-12136 hsa-mir-125b-1 hsa-mir-5587 hsa-mir-1293 hsa-mir-548s hsa-mir-3176 hsa-mir-3126 hsa-mir-1304 hsa-mir-4458 hsa-mir-3180-4 hsa-mir-5188 hsa-mir-6073 hsa-mir-761 hsa-mir-12118 hsa-mir-384 hsa-mir-5091 hsa-mir-5684 hsa-mir-1179 hsa-mir-1225 hsa-mir-3122
hsa-mir-941-4 hsa-mir-301b hsa-mir-6084 hsa-mir-6796 hsa-mir-147b hsa-mir-200c hsa-mir-3180-1 hsa-mir-5090 hsa-mir-219a-1 hsa-mir-7157 hsa-mir-4435-2 hsa-mir-3924
